# (R)-2-hydroxyglutarate dehydrogenase activity

Organism: Escherichia coli K-12
Source: Gene Ontology annotations
Aspect: molecular function
Evidence codes: EXP inferred from experiment; IEA electronic annotation

Catalysis of the reaction: (R)-2-hydroxyglutarate + acceptor = 2-oxoglutarate + reduced acceptor.

Genes annotated directly (1):
- ydiJ (D-2-hydroxyglutarate dehydrogenase): enables, EXP PMID:36144368; IEA

Further genes annotated to more specific terms (1):
- serA (phosphoglycerate dehydrogenase)

Identifier: GO:0051990
Synonyms: D-2-hydroxyglutarate dehydrogenase activity
Parent terms: is a oxidoreductase activity, acting on CH-OH group of donors
Child terms with annotated genes: (R)-2-hydroxyglutarate (NAD+) dehydrogenase activity (1)
